# PMC2704571__F2

Organism: Homo sapiens
Source: Harmonizome dataset PFOCR Pathway Figure Associations 2024
Set type: pathway
Association: protein-pathway associations extracted from figures in published literature
Measurement: association by literature curation

Diagrammatic representation of hormone therapy-induced changes in gene expression in the dorsal raphe block (Pathway Figure Optical Character Recognition, )

Genes (22):
TGFBR1, FAF1, PDCD4, SMAD5, UBC, APAF1, TGFBR3, BFAR, TNF, TNFRSF21, EGF, KMO, FADD, DAXX, FGFR2, TRADD, TNFAIP6, FAS, NGF, MAP2K4, BDNF, MAP2K5

Study: PMC2704571
Link: https://pfocr.wikipathways.org/figures/PMC2704571__F2.html
